Organism: Mus musculus
Source: Enrichr library Allen Brain Atlas
Set type: genes expressed above or below the brain average in a brain structure
Resource: http://www.brain-map.org/

Up-regulated or higher (301):
Scnn1a, Ykt6, Usp10, Ptger4, Trpv6, Abca8b, Khdrbs3, Ncald, Fyb2, Pxdn, Alox15, Nrp1, Rab8b, Top2b, Csrnp2, Crx, Grp, Epha4, Plch1, Alk, Eif4e3, Trib2, Cd6, Nfix, Irx6,
Ripply2, Satb1, Gpd2, Lpcat3, Trmt9b, Atp10b, Mrpl55, Hlf, KIAA1804, Npy1r, Atp12a, Col5a1, Cdc25b, Ptpru, Vcam1, Loxl4, Pdk1, Pth2r, Rogdi, Dus1l, Enoph1, Tex13a, Zfp64, Edar, Auts2,
Pou5f2, Cdh20, ZNF729, Ushbp1, Cd300lf, Neurod6, Prg2, Fyco1, Abhd14b, Mrps31, Entpd8, Zfp560, Glis3, Pitx2, Lct, P2ry6, Tceal5, Arsb, Cnot7, Wfs1, Lhx2, Rhbdd3, Rras2, Fbln2, Cbln4,
Cd44, Lyst, Pxmp2, Cr1l, Kctd2, Uncx, Cbln3, Ccn2, CYP2F1, Serping1, Chl1, Psph, Fbln1, Noazfp, Cntnap4, C12ORF57, Tle4, Sbf1, Cetn2, Pcdhb12, Tmem200a, Nr3c2, Gosr1, Mcm6, St6galnac3,
Efna1, Tmem138, Cxcr4, Pa2g4, Prdm5, Llph, Sfrp5, Lrrc56, OR11L1, Fam13c, Brd9, Rgs18, Fn1, Arhgef16, Il1r1, Wfdc8, Ptprk, Tmem100, Rxfp2, Htr1a, Depdc1b, Ubxn2b, Rxfp1, Cdrt4, Cobll1,
Dok5, Samd7, KIAA1598, Rai14, Zp2, Tle3, Parvg, Foxd1, Zc3h14, Nr3c1, Terf2, Ppp1r13b, Cel, Nkap, C9ORF43, Arhgef7, Spns2, Or6a2, Ctsg, Plekhn1, Ckap2, Dlgap1, Slc8a1, Loxl2, S100g,
Gpr161, Pou5f1, Arx, Mapk3, Zfpm2, Os9, Bcl11a, Slc35f1, Hnrnpk, Rxrg, Tcf4, Hic1, Ilf2, Ccn3, Epha5, Sorbs1, Dppa2, Khdrbs2, Palmd, Chrd, Dsg2, Ppp1r3b, Tslp, Ca12, Elk3,
Cnn1, Podnl1, Tmeff1, Parp14, Tshz2, Cryzl1, Cox4i2, Rph3al, Acot1, Nlrp6, Adgra2, Slamf1, Snrnp27, Nmd3, Adcy8, Sgcd, Tmem44, Zbtb16, Tbc1d7, Exph5, Trpc4, Atp10a, Nxph3, Psd3, Rai2,
Kcng3, Trhde, Cpt1c, Ddx3y, Gabra5, Chrna5, Tnfaip8l3, Hs6st3, Il1rapl2, Dtx1, Cldn1, Tle1, Myadm, Zfp593, Mamstr, Clstn2, Megf8, Cdh9, Pggt1b, Cckbr, Rpl22, Col19a1, Pigw, Aacs, Zfp90,
Klf5, Efnb1, Ptcra, Terf2ip, Shprh, Gcm2, Med12, Kat14, Thbs4, Pabpn1l, Vkorc1l1, Rbm14, Trps1, Nr4a2, Pth1r, Rag1, Pabpc5, Pdlim5, Tgif2lx1, Necab1, Pitx3, Tnrc6c, Hdac5, Dab1, Tecta,
Sobp, Kif23, Hsd11b2, Ankrd17, Dsc3, Pinx1, Ppp4r3b, Igsf6, Dhtkd1, Hsd17b6, Dab2ip, Extl1, Dgkk, Col23a1, Slc26a4, Snai2, Ccl4, Psmc3, Gmpr2, Dkk3, Castor2, Thra, Prlhr, C10ORF35, Mios,
Arl11, Gtf2h4, Cdc25c, Stab1, LOC102723545, Spatc1, Rspo2, Sinhcaf, Mkln1, Nudcd3, Prox1, Kcnc4, St3gal1, Ppp1r17, Stag1, Mdp1, Clec12a, Osbpl11, Adgra3, Slc25a44, Rbl1, Pbx2, Grm2, Ier5, Npl,
Pgm2

Down-regulated or lower (300):
Abca7, Abhd4, Actl6a, Actr5, Adamts18, Adhfe1, Agrn, Akr1b10, Amy2b, Ankfn1, Ano10, Antkmt, Arhgap36, Arhgef40, Arl10, Art3, Atp11c, Avil, B4galnt2, Bank1, Batf, Bbs5, Bcl2, Bmx, Bpnt2,
C11ORF53, C14ORF119, C14ORF169, C14ORF80, C15ORF26, C16ORF54, C16ORF58, C1ORF174, C1ql4, C20ORF141, C22ORF23, C2ORF44, C3ORF20, C9ORF69, Cacng4, Cacng5, Cat, Ccl11, Ccm2, Cdc50b, Cdk5, Cdkl1, Cdr2, Cdr2l, Cebpg,
Chodl, Chst7, Clca2, Cldn12, Col15a1, Copg2, Cox19, Cpsf2, Cst8, Ctnnal1, Cxcl3, Cyb5d1, Cyld, Dck, Dclre1b, Dennd2c, Derl3, Dgat1, Dhrs13, Dnajc25, Dnlz, Drc7, Drd2, Dydc2, Efhc2,
Elovl5, Enpp4, Entpd2, Epha8, Etfrf1, Fam170b, Fam78b, Fam81b, Fanci, Fcf1, Fchsd1, Fggy, Fibp, Fig4, Fmnl3, Folr2, Foxj1, Fpgs, Gabrg1, Gabrq, Gkap1, Glra1, Gnb3, Golgb1, Got1l1,
Gpr153, Gpr75, Gpx2, Grhl2, Gtf2a1, Gtf2ird1, H1f3, Hacd1, Hadha, Hapln2, Haus4, Hes3, Hexim2, Hgs, Hmgb4, Hoxb6, Immt, Iqcj, Isl1, Itfg2, Itgam, Itgav, Itgb1bp1, Jak3, Jkamp,
Klhl1, Klhl29, Klk6, Lancl3, Letm2, Lingo4, Lipt2, Lmcd1, LOC101929469, Lpcat1, Lrch1, Lrig1, Lrp2bp, Lrrc27, Lrrc8c, Ltbp3, Ltc4s, Mab21l2, Marchf8, Mbip, Meox2, Mesd, Metrn, MGC50722, Mmel1,
Mmp15, Mmp7, Mrpl19, Mtor, Musk, Myh10, Myo10, Nanos1, Nanos3, Nap1l4, NAT6, Ndufaf1, Neil1, Nenf, Nfatc1, Nfatc2, Nhlrc2, Nme5, Nodal, Myc, Nrip2, Ntaq1, Oasl2, Or2b11, Orai1,
Ostc, Pappa2, Pcsk6, Pcyox1l, Pde8a, Peg10, Penk, Pglyrp2, Pgpep1l, Pik3r4, Pkn2, Pla2g6, Plaat1, Plb1, Plbd2, Pld5, Plekhm3, Plin3, Plk3, Polr2b, Ppm1n, Ppp1r3f, Ppp4c, Ppp4r1, Prdm4,
Prdx5, Prkar2a, Prkca, Prkch, Prpsap2, Psmg2, Pym1, Qtgal, Rab37, Rag2, Rassf6, Rassf8, Rgs6, Rhoc, Ric8b, Rassf4, Rit1, Robo1, Rpp30, Rrad, S100b, Scg2, Scn10a, Senp5, Sgo2a,
Sh2b2, Sigirr, Sirt4, Slc1a6, Slc25a25, Slc25a34, Slc45a4, Slc61a1, Slc6a11, Slc7a10, Sorcs1, Sox15, Sox5, Spag7, Spata20, Srsf1, Stambpl1, Steap2, Stk32a, Sufu, Tapbp, TAS2R16, Tasp1, Tbc1d10c, Tbc1d23,
Tbk1, Tbx2, Tead4, Tektl1, Tfap2d, Tfpi, Tgds, Thumpd2, Tigd4, Timm23, Tjp3, Tll2, Tm2d2, Tm9sf4, Tmc4, Tmco1, Tmem196, Tmem41b, Tmem67, Tmf1, Top3a, Tpcn2, Trim26, Trim39, Trip11,
Tssk4, Txndc8, Ube2o, Ube2t, Ufsp1, Upk3b, Uts2, Vars1, Vasp, Vat1, Veph1, Wdfy4, Wnt2b, Ythdc1, Zbtb7b, Zbtb7c, Zbtb8os, Zdhhc22, Zfhx3, Zfhx4, Zfp423, Zfp462, Zfp521, Zmpste24, ZNF444

Gene list: mantle zone of PrS
